# NAD DNA ADP-ribosyltransferase activity

Organism: Sus scrofa
Source: Gene Ontology annotations
Aspect: molecular function
Evidence codes: IEA electronic annotation

Catalysis of the transfer of the ADP-ribose group of NAD+ to a residue in double-stranded DNA.

Genes annotated directly (3):
- PARP3 (poly(ADP-ribose) polymerase family member 3): enables, IEA
- PARP1 (poly(ADP-ribose) polymerase 1): enables, IEA
- PARP2 (poly(ADP-ribose) polymerase 2): enables, IEA

Identifier: GO:0140294
Parent terms: is a pentosyltransferase activity
